microRNA set: LMO3
Species: Homo sapiens
Database: miEAA, NPInter mature

microRNAs (103):
hsa-miR-369-3p hsa-miR-224-3p hsa-miR-33a-3p hsa-miR-338-3p hsa-miR-9-3p hsa-miR-323b-3p hsa-miR-144-3p hsa-miR-2909 hsa-miR-4310 hsa-miR-6835-3p hsa-miR-551b-3p hsa-miR-218-1-3p hsa-miR-7-1-3p hsa-miR-222-3p hsa-miR-579-3p hsa-miR-592 hsa-miR-371a-3p hsa-miR-4297 hsa-miR-524-3p hsa-miR-3133 hsa-miR-3529-5p hsa-miR-141-3p hsa-miR-587 hsa-miR-199b-3p hsa-miR-876-5p
hsa-miR-10b-3p hsa-miR-636 hsa-miR-520d-3p hsa-miR-323a-3p hsa-miR-199a-3p hsa-miR-548a-3p hsa-miR-4782-5p hsa-miR-21-3p hsa-miR-1321 hsa-miR-668-3p hsa-miR-520b-3p hsa-miR-181d-5p hsa-miR-4284 hsa-miR-607 hsa-miR-337-3p hsa-miR-130a-3p hsa-miR-548h-5p hsa-miR-4500 hsa-miR-548d-3p hsa-miR-188-3p hsa-miR-3202 hsa-miR-548g-3p hsa-miR-146a-3p hsa-miR-767-3p hsa-miR-520f-3p
hsa-miR-556-3p hsa-miR-219a-5p hsa-miR-522-3p hsa-miR-526b-3p hsa-miR-9-5p hsa-miR-2278 hsa-miR-4300 hsa-miR-3129-5p hsa-miR-548w hsa-miR-194-5p hsa-miR-181b-5p hsa-miR-342-3p hsa-miR-634 hsa-miR-33b-3p hsa-miR-1226-3p hsa-miR-379-3p hsa-miR-196b-3p hsa-miR-548n hsa-miR-100-5p hsa-miR-3143 hsa-miR-7-2-3p hsa-miR-920 hsa-miR-34b-3p hsa-miR-211-5p hsa-miR-411-3p
hsa-miR-381-3p hsa-miR-34c-3p hsa-miR-199a-5p hsa-miR-1284 hsa-miR-650 hsa-miR-656-3p hsa-miR-639 hsa-miR-548e-3p hsa-miR-590-3p hsa-miR-548b-3p hsa-miR-520e-3p hsa-miR-200a-5p hsa-miR-655-3p hsa-miR-142-3p hsa-miR-300 hsa-miR-582-3p hsa-miR-548c-3p hsa-miR-892c-3p hsa-miR-888-3p hsa-miR-199b-5p hsa-miR-520c-3p hsa-miR-4273 hsa-miR-2113 hsa-miR-204-5p hsa-miR-512-3p
hsa-miR-410-3p hsa-miR-548f-3p hsa-miR-129-5p
